chloride-activated potassium channel activity
Mus musculus, Gene Ontology annotations

Enables the transmembrane transfer of a potassium cation by a channel that opens when a chloride ion has been bound by the channel complex or one of its constituent parts.

Identifier: GO:0070089
Parent terms: is a potassium channel activity; is a monoatomic ion-gated channel activity; is a ligand-gated monoatomic cation channel activity
Aspect: molecular function
Evidence codes: IEA electronic annotation; ISO sequence orthology

Genes annotated directly (2):
- Kcnt2 (potassium channel, subfamily T, member 2): enables, ISO; IEA
- Kcnt1 (potassium channel, subfamily T, member 1): enables, ISO; IEA
